# formaldehyde dehydrogenase (NAD+) activity

Organism: Bos taurus
Source: Gene Ontology annotations
Aspect: molecular function
Evidence codes: IEA electronic annotation; ISS sequence or structural similarity

Catalysis of the reaction: formaldehyde + H2O + NAD+ = formate + 2 H+ + NADH.

Genes annotated directly (3):
- ADH5 (alcohol dehydrogenase 5 (class III), chi polypeptide): enables, IEA
- ALDH2 (aldehyde dehydrogenase 2 family member): enables, IEA
- ALDH9A1 (aldehyde dehydrogenase 9 family member A1): enables, IEA; ISS

Identifier: GO:0018467
Synonyms: glutathione-independent formaldehyde dehydrogenase activity
Parent terms: is a aldehyde dehydrogenase (NAD+) activity
